ALG12
Homo sapiens, Harmonizome dataset Pathway Commons Protein-Protein Interactions

ALG12, alpha-1,6-mannosyltransferase. This gene encodes a member of the glycosyltransferase 22 family. The encoded protein catalyzes the addition of the eighth mannose residue in an alpha-1,6 linkage onto the dolichol-PP-oligosaccharide precursor (dolichol-PP-Man(7)GlcNAc(2)) required for protein glycosylation. Mutations in this gene have been associated with congenital disorder of glycosylation type Ig (CDG-Ig)characterized by abnormal N-glycosylation. [provided by RefSeq, Jul 2008] (NCBI Entrez Gene Database, 79087)

Link: http://www.ncbi.nlm.nih.gov/gene/79087
Set type: interacting protein
Association: protein-protein associations from low-throughput or high-throughput protein-protein interaction data
Measurement: association by data aggregation

Genes (4):
- NRF1 (nuclear respiratory factor 1)
- PRDX4 (peroxiredoxin 4)
- RPL13A (ribosomal protein L13a)
- UBC (ubiquitin C)
